Highly expressed in Dendritic cell
Homo sapiens, miEAA, Cellular miRNAome Highly expressed mature

microRNAs (10):
hsa-miR-22-3p hsa-miR-181a-5p hsa-let-7a-5p hsa-miR-26a-5p hsa-miR-378a-3p hsa-miR-146b-5p hsa-miR-92a-3p hsa-let-7f-5p hsa-miR-21-5p hsa-miR-191-5p
